GO term: uridine transmembrane transport
Species: Mus musculus
Database: Gene Ontology annotations
Description: The directed movement of uridine, uracil riboside, across a lipid bilayer, by means of some agent such as a transporter or pore.
Identifier: GO:0015862
Parent terms: is a pyrimidine nucleoside transport; is a pyrimidine-containing compound transmembrane transport; is a nucleoside transmembrane transport
Aspect: biological process
Evidence codes: IBA biological aspect of ancestor; IDA direct assay; IEA electronic annotation; ISO sequence orthology; ISS sequence or structural similarity

Genes annotated directly (7):
- Slc28a2b (solute carrier family 28 member 2b): involved in, ISO
- Slc28a3 (solute carrier family 28 (sodium-coupled nucleoside transporter), member 3): involved in, IEA; ISO
- Slc28a2 (solute carrier family 28 (sodium-coupled nucleoside transporter), member 2): involved in, ISO
- Slc28a1 (solute carrier family 28 (sodium-coupled nucleoside transporter), member 1): involved in, IBA; IEA; ISO
- Slc29a2 (solute carrier family 29 (nucleoside transporters), member 2): involved in, IDA PMID:11085929; ISS; IBA; ISO; 1 more
- Slc29a1 (solute carrier family 29 (nucleoside transporters), member 1): involved in, IDA PMID:11085929; ISS; IBA; ISO; 1 more
- Slc29a3 (solute carrier family 29 (nucleoside transporters), member 3): involved in, ISS; IEA; ISO
